Organism: Nakaseomyces glabratus CBS 138
Source: Gene Ontology annotations
Aspect: cellular component
Evidence codes: IEA electronic annotation

Genes annotated directly (2):
- CAGL0M11836g: part of, IEA
- CAGL0K05049g: part of, IEA

Further genes annotated to more specific terms (1):
RPR1

GO term: ribonuclease P complex
A ribonucleoprotein complex that catalyzes cleavage of the leader sequence of precursor tRNAs (pre-tRNAs), generating the mature 5' end of tRNAs.
Identifier: GO:0030677
Synonyms: RNase P complex
Parent terms: is a endoribonuclease complex; is a ribonucleoprotein complex
Child terms with annotated genes: mitochondrial ribonuclease P complex (1)
